Organism: Homo sapiens
Source: Gene Ontology annotations
Aspect: biological process
Evidence codes: ISS sequence or structural similarity

Genes annotated directly (1):
- CHRNB2 (cholinergic receptor nicotinic beta 2 subunit): involved in, ISS

GO term: lateral geniculate nucleus development
The progression of the lateral geniculate nucleus over time from its initial formation until its mature state. The lateral geniculate nucleus is the primary processor of visual information received from the retina.
Identifier: GO:0021771
Synonyms: LGN development
Parent terms: is a neural nucleus development; part of thalamus development
